GO term: positive regulation of locomotion
Species: Xenopus tropicalis
Database: Gene Ontology annotations
Description: Any process that activates or increases the frequency, rate or extent of locomotion of a cell or organism.
Identifier: GO:0040017
Synonyms: up regulation of locomotion; up-regulation of locomotion; upregulation of locomotion
Parent terms: is a regulation of locomotion; is a positive regulation of biological process
Regulates: positively regulates locomotion
Child terms with annotated genes: positive regulation of chemotaxis (11); positive regulation of cell motility (68)
Aspect: biological process
Evidence codes: IEA electronic annotation; ISS sequence or structural similarity

Genes annotated directly (2):
- bmpr2 (bone morphogenetic protein receptor type II): acts upstream of or within, IEA
- popdc1 (popeye domain cAMP effector 1): acts upstream of or within, ISS

Further genes annotated to more specific terms (71):
- phpt1 (phosphohistidine phosphatase 1)
- nsmf (NMDA receptor synaptonuclear signaling and neuronal migration factor)
- sema3fl (semaphorin 3F like)
- vegfc (vascular endothelial growth factor C)
- ccdc25 (coiled-coil domain containing 25)
- sema5b (semaphorin 5B)
- abl1 (ABL proto-oncogene 1, non-receptor tyrosine kinase)
- sema4c (semaphorin 4C)
- kdr (kinase insert domain receptor)
- plvap (plasmalemma vesicle associated protein)
- LOC108645698 (shootin-1-like)
- kit (KIT proto-oncogene receptor tyrosine kinase)
- tnfrsf14 (TNF receptor superfamily member 14)
- tacr3 (tachykinin receptor 3)
- dock8 (dedicator of cytokinesis 8)
- pdgfrb (platelet-derived growth factor receptor, beta polypeptide)
- pdgfa (platelet derived growth factor subunit A)
- plcg2 (phospholipase C gamma 2)
- sema4b (semaphorin 4B)
- sema3c (semaphorin 3C)
- csf1r (colony stimulating factor 1 receptor)
- cfap69 (cilia and flagella associated protein 69)
- vegfd (vascular endothelial growth factor D)
- trim32 (tripartite motif containing 32)
- sack1h (scaffolding CK1 anchoring protein H)
- znf703 (zinc finger protein 703)
- sema3e (semaphorin 3E)
- shtn1 (shootin 1)
- sema3a (semaphorin 3A)
- vegfb (vascular endothelial growth factor B)
- cfap20 (cilia and flagella associated protein 20)
- kdrl (kinase insert domain receptor like)
- LOC116411653 (retinoic acid receptor responder protein 2-like)
- arhgef39 (Rho guanine nucleotide exchange factor 39)
- tek (TEK receptor tyrosine kinase)
- radx (RPA1 related single stranded DNA binding protein, X-linked)
- sema4a (sema domain, immunoglobulin domain (Ig), transmembrane domain (TM) and short cytoplasmic domain, (semaphorin) 4A)
- vegfa (vascular endothelial growth factor A)
- pdgfd (platelet derived growth factor D)
- flt4 (fms related tyrosine kinase 4)
- sema6c (semaphorin 6C)
- sema3b (semaphorin 3B)
- sema6d (semaphorin 6D)
- cmklr1 (chemerin chemokine-like receptor 1)
- ccr2 (chemokine (C-C motif) receptor 2)
- cxcl16 (C-X-C motif chemokine ligand 16)
- pdgfb (platelet derived growth factor subunit B)
- oxsr1 (oxidative stress responsive kinase 1)
- sema3f (semaphorin 3F)
- egfl6 (EGF-like-domain, multiple 6)
- stk39 (serine/threonine kinase 39)
- rarres2 (retinoic acid receptor responder (tazarotene induced) 2)
- madcam1 (mucosal vascular addressin cell adhesion molecule 1)
- akirin1 (akirin 1)
- il16 (interleukin 16)
- ptk2b (protein tyrosine kinase 2 beta)
- ccn1 (cellular communication network factor 1)
- sema3d (semaphorin 3D)
- cd99 (CD99 molecule (Xg blood group))
- plcg1 (phospholipase C gamma 1)
- sema6a (semaphorin 6A)
- ccn1l (cellular communication network factor 1 like)
- nrp1 (neuropilin 1)
- sema6b (sema domain, transmembrane domain (TM), and cytoplasmic domain, (semaphorin) 6B)
- sema7a (semaphorin 7A (John Milton Hagen blood group))
- itgb3 (integrin subunit beta 3)
- sema4d (semaphorin 4D)
- LOC100496658 (1-phosphatidylinositol 4,5-bisphosphate phosphodiesterase gamma-1)
- pik3cg (phosphatidylinositol-4,5-bisphosphate 3-kinase catalytic subunit gamma)
- srpx2 (sushi-repeat containing protein X-linked 2)
- tacr1 (tachykinin receptor 1)
